Gene list: Fetal Development-L2-Kidney-Myeloid Cells
Species: Homo sapiens
Database: Enrichr library Azimuth 2023
Set type: marker genes of a cell type
Resource: https://azimuth.hubmapconsortium.org/

Genes (9):
- CD74 (CD74 molecule)
- CSF1R (colony stimulating factor 1 receptor)
- FOS (Fos proto-oncogene, AP-1 transcription factor subunit)
- HLA-DRA (major histocompatibility complex, class II, DR alpha)
- LGMN (legumain)
- MTND4P12 (MT-ND4 pseudogene 12)
- NR4A3 (nuclear receptor subfamily 4 group A member 3)
- PLAUR (plasminogen activator, urokinase receptor)
- SAMHD1 (SAM and HD domain containing deoxynucleoside triphosphate triphosphohydrolase 1)
